Regulon: MYB118 binding targets
Species: Arabidopsis thaliana
Database: Plant Cistrome DAP-seq (O'Malley et al. 2016)
Family: MYB
Product: myb domain protein 118
GEO sample: GSM1925426
Assay: DAP-seq on native, methylated leaf genomic DNA
Peaks: 319
Target rule: peak summit from 1,000 bp upstream to 200 bp downstream of the gene start

Genes with a peak near their start (138):
GPDHp, ENODL12, AT4G03370, HB2, AT1G54240, AT2G07687, RLP33, SYP111, LQY1, AT5G24390, UNE9, HSL2, AT3G54750, RLK902, HVA22G, AT1G55690, AT1G68490, CSLD5, AT1G76910, AT4G35730, RNS1, AT5G48190, AT3G51190, AT4G22120, CHX23,
DML2, SSE1, AT1G04030, AGL61, UBC19, AT3G24850, ERF11, OPT8, CPT, PGSIP1, AT3G24490, HYR1, AT4G23500, AT3G14960, FAD6, AT2G45695, UBC22, GRF4, PLP4, CYP78A9, AT1G61590, AT1G60010, AT5G07260, AT4G26190, AT1G03710,
AT1G64260, ERD14, EXPA12, NHL2, AT3G11180, AT1G07190, AT3G12880, AT1G79150, AT3G47190, AT3G13594, AT3G42725, MIPS1, AT2G24834, SK5, AT2G28620, AT2G01023, YSL6, VAP27-1, AT1G70160, AOP1, ELF9, RTFL22, ALDH3H1, AT1G63520, ATMDAR2,
AT4G26005, AT4G01810, AT3G41979, AT4G35725, GT18, AT3G21620, AT4G37022, AT2G16270, BGLU15, AT1G32730, GLX1, AT4G21895, PLE, ICK5, AT4G02110, MIR394a, AT1G68526, AT5G48460, SBE2.2, SC35, RKD1, AT1G13608, AT3G46280, AT1G52750, AT2G45780,
AT1G22651, AT3G12870, AT1G23710, AT4G09060, AT3G05670, CAD5, SDG35, AT1G04380, MYB52, SFP1, KRP6, ALDH3I1, AT3G25870, AT2G14080, AT2G44280, NSP5, MYB30, AT5G60070, ABCC14, AT3G21710, AT4G19250, MKK7, AT1G12080, AT1G63510, AT4G26010,
CHX9, PP2-A8, HEXO2, QWRF6, AT1G62270, AT2G18200, ABCB28, AT5G56075, HD2B, PMM, RMA1, AT5G16250, AT3G01230
